# rno-miR-3590-5p

Organism: Rattus norvegicus
Source: miRDB v6.0
Method: targets predicted by MirTarget, scored from 50 to 100; a score above 80 is most likely real

Predicted targets, score 80 to 90 (34):
Memo1 Klhl28 Ahr Nrip1 Lima1 Ythdf2 Slc22a23 Arid4a Cebpg Nr2c2 Nfia Fam8a1 Crebrf Ndufaf7 Cdk4 Plpp1 Nkx2-1 Syt4 Ttc17 Agtr1a Tlcd5 Snx6 Ccp110 Ccnt2 Slc66a3
Cldn5 Runx2 Lyrm1 Atpsckmt Pik3ca Rasgrp1 Rsl1d1 Aifm2 Myef2

Predicted targets, score 90 to 100 (14):
- Sufu (SUFU negative regulator of hedgehog signaling)
- Wipi1 (WD repeat domain, phosphoinositide interacting 1)
- Rfxap (regulatory factor X-associated protein)
- Pkia (cAMP-dependent protein kinase inhibitor alpha)
- Creb5 (cAMP responsive element binding protein 5)
- Nsun5 (NOP2/Sun RNA methyltransferase 5)
- Ankrd13a (ankyrin repeat domain 13a)
- Gnb1 (G protein subunit beta 1)
- Stat3 (signal transducer and activator of transcription 3)
- Pebp1 (phosphatidylethanolamine binding protein 1)
- Dusp22 (dual specificity phosphatase 22)
- Sfrp2 (secreted frizzled-related protein 2)
- Usp34 (ubiquitin specific peptidase 34)
- Dlst (dihydrolipoamide S-succinyltransferase)

Transcript models since retired from RefSeq, score 80 or more (1):
NM_001329199
